Organism: Homo sapiens
Source: DGIdb

Targets (4):
- SCYL1 (SCY1 like pseudokinase 1): TTD
- RELA (RELA proto-oncogene, NF-kB subunit): inhibitor; ChEMBL
- NFKB2 (nuclear factor kappa B subunit 2): inhibitor; ChEMBL
- NFKB1 (nuclear factor kappa B subunit 1): inhibitor; ChEMBL

Compound: EDASALONEXENT
